MYADM (Homo sapiens): relations recorded in curated interaction databases

MYADM interacts with ACVR1 (BioGRID) [PMID 33961781]; ANLN (BioGRID) [PMID 31586073, 33961781]; AR (BIND) [PMID 16137620]; ARF6 (IntAct/BioGRID) [PMID 26186194, 28514442, 33961781]; ATF2 (BIND) [PMID 15546613]; ATP6V0A1 (BioGRID) [PMID 33961781]; ATP6V0A4 (BioGRID) [PMID 33961781]; BLVRA (BIND) [PMID 16137620]; C16orf92 (IntAct/BioGRID) [PMID 32296183]; CACNG4 (BioGRID) [PMID 33961781]; CARM1 (BIND) [PMID 16137620]; CD244 (IntAct/BioGRID) [PMID 26186194, 28514442, 33961781]; CD7 (IntAct/BioGRID) [PMID 28514442, 33961781]; CD79A (IntAct/BioGRID) [PMID 32296183]; CD83 (IntAct/BioGRID) [PMID 28514442, 33961781]; CDC6 (BIND) [PMID 16109380]; CFTR (IntAct) [PMID 31324722, 35156780]; CHMP4B (BioGRID) [PMID 31586073]; CLDN11 (BIND) [PMID 15924147]; CLDND1 (BioGRID) [PMID 33961781]; CREB3 (BioGRID) [PMID 21516116]; CREBBP (BIND) [PMID 15829968]; CTLA4 (BioGRID) [PMID 33961781]; CTNNB1 (BIND) [PMID 15829968]; CYSTM1 (BioGRID) [PMID 33961781].
MYADM interacts with DLL3 (BioGRID) [PMID 33961781]; E2F4 (BIND) [PMID 11799067, 15525513, 15782160]; ECT2 (BioGRID) [PMID 31586073]; ELAVL1 (BioGRID) [PMID 19322201]; ENG (IntAct/BioGRID) [PMID 31540324]; ENTPD2 (BioGRID) [PMID 33961781]; EP300 (BIND) [PMID 16137620]; ERGIC3 (IntAct/BioGRID) [PMID 32296183]; ESR1 (IntAct/BioGRID) [PMID 31527615]; ESR2 (BioGRID) [PMID 29509190]; F11R (IntAct/BioGRID) [PMID 32296183]; FAM209A (IntAct/BioGRID) [PMID 32296183]; FCRL1 (BioGRID) [PMID 33961781]; FLRT1 (BioGRID) [PMID 33961781]; FNDC9 (IntAct) [PMID 32296183]; FZD10 (IntAct/BioGRID) [PMID 28514442]; GOLT1B (IntAct/BioGRID) [PMID 26496610]; HAVCR2 (IntAct/BioGRID) [PMID 28514442, 33961781]; HCRTR2 (BioGRID) [PMID 33961781]; HDAC6 (BioGRID) [PMID 35676659]; HMGA1 (BIND) [PMID 15924147]; HNRNPH1 (BioGRID) [PMID 26760575]; IGDCC4 (BioGRID) [PMID 33961781]; IGSF3 (BioGRID) [PMID 33961781]; IL1R2 (IntAct/BioGRID) [PMID 28514442].
MYADM interacts with IL20RB (IntAct/BioGRID) [PMID 26186194, 28514442, 33961781]; INSRR (BioGRID) [PMID 33961781]; JUN (BIND) [PMID 15546613]; KAT5 (BIND) [PMID 15829968]; KCNE1 (BioGRID) [PMID 33961781]; KCNE3 (BioGRID) [PMID 33961781]; KCNE4 (BioGRID) [PMID 33961781]; KIR2DL1 (BioGRID) [PMID 33961781]; KIR2DL2 (BioGRID) [PMID 33961781]; KIR2DL4 (BioGRID) [PMID 33961781]; LAMP3 (IntAct/BioGRID) [PMID 28514442, 33961781]; LMNA (BioGRID) [PMID 24623722]; MBD3 (BIND) [PMID 14633992]; MCM5 (BIND) [PMID 16109380]; MECP2 (BIND) [PMID 14633992]; MED1 (BIND) [PMID 16137620]; MICA (BioGRID) [PMID 33961781]; MRAP2 (IntAct/BioGRID) [PMID 28514442, 33961781]; MS4A12 (BioGRID) [PMID 33961781]; MTUS2 (IntAct/BioGRID) [PMID 28514442, 33961781]; MUC1 (IntAct/BioGRID) [PMID 28514442, 32296183]; MYC (BioGRID) [PMID 35013218]; MYO19 (IntAct/BioGRID) [PMID 26496610]; NCOA1 (BIND) [PMID 16137620]; NCOA2 (BIND) [PMID 16137620].
MYADM interacts with NCOA3 (BIND) [PMID 16137620]; NCR3LG1 (IntAct/BioGRID) [PMID 28514442, 33961781]; NRSN1 (BioGRID) [PMID 33961781]; NTRK3 (IntAct/BioGRID) [PMID 28514442, 33961781]; NUPR1 (BioGRID) [PMID 32780723]; OPALIN (BioGRID) [PMID 33961781]; ORC1 (BIND) [PMID 16109380]; ORC2 (BIND) [PMID 15910003, 16109380]; ORC4 (BIND) [PMID 16109380]; PCDH10 (BioGRID) [PMID 33961781]; PDZK1IP1 (IntAct/BioGRID) [PMID 32296183]; PHGDH (BioGRID) [PMID 33961781]; PLP1 (IntAct/BioGRID) [PMID 32296183]; POLR2A (BIND) [PMID 15899964]; PTGER3 (IntAct/BioGRID) [PMID 26186194, 28514442, 33961781]; RAF1 (BioGRID) [PMID 36244648]; RBL2 (BIND) [PMID 15525513]; RELT (BioGRID) [PMID 33961781]; RIGI (BioGRID) [PMID 32513696]; RNF43 (IntAct/BioGRID) [PMID 28514442, 33961781]; RUVBL1 (BIND) [PMID 15829968]; RYBP (IntAct) [PMID 34316702]; SERPINB13 (BIND) [PMID 15829968]; SEZ6L (BioGRID) [PMID 33961781]; SGCA (BioGRID) [PMID 33961781].
MYADM interacts with SHISA2 (BioGRID) [PMID 33961781]; SHISA3 (BioGRID) [PMID 33961781]; SLAMF1 (BioGRID) [PMID 26186194, 33961781]; SLC34A2 (BioGRID) [PMID 33961781]; SP1 (BIND) [PMID 15838506]; SPN (BioGRID) [PMID 33961781]; SPRYD7 (BioGRID) [PMID 33961781]; TACR3 (BioGRID) [PMID 33961781]; TAF1 (BIND) [PMID 15899964, 15988478]; TBP (BIND) [PMID 16137620]; TGFBR2 (IntAct/BioGRID) [PMID 26186194, 28443643, 28514442, 33961781]; TGOLN2 (BioGRID) [PMID 35696571]; TMEM106C (IntAct/BioGRID) [PMID 32296183]; TMEM185A (BioGRID) [PMID 33961781]; TMEM200A (IntAct/BioGRID) [PMID 28514442, 33961781]; TMEM52B (IntAct/BioGRID) [PMID 28514442, 33961781]; TMEM9B (IntAct/BioGRID) [PMID 28514442, 33961781]; TP53 (BIND/BioGRID) [PMID 16009130, 32807901]; TP73 (BIND) [PMID 15893728]; TRIM25 (BioGRID) [PMID 29117863]; TRIM37 (BioGRID) [PMID 33194618]; TRIM67 (BioGRID) [PMID 36215168]; TSPAN33 (BioGRID) [PMID 33961781]; VSIG4 (BioGRID) [PMID 33961781]; XRCC5 (BIND) [PMID 15910003].
MYADM interacts with ZDHHC5 (IntAct) [PMID 31402609].